# ALM

Organism: Caenorhabditis elegans
Source: WormBase anatomy annotations
Further genes annotated only to more specific terms: 554

Neuron class of two anterior sensory neurons that transduce touch stimuli.

Genes expressed here: enriched, WBPaper00040420 (168):
abhd-3.1 acp-2 alr-1 anmt-3 B0507.3 B0507.4 C01H6.3 C03B1.3 C03B1.4 C05G5.3 C08E8.1 C10B5.3 C15C8.5 C17G10.7 C34F11.2 C35A11.4 C35D10.12 calu-2 ccdc-149 ceh-18 ceh-19 ceh-22 ceh-33 cex-2 chil-24
cka-2 clec-147 col-131 D1086.1 dmsr-7 dnj-2 dop-2 dop-3 dop-5 drn-1 F01D5.8 F01G10.6 F07C4.11 F08G12.5 F09E10.6 F09G8.5 F10A3.11 F15D4.4 F21D9.4 F23H11.7 F26F12.4 F28C6.5 F30F8.5 F31A3.3 F32B5.2
F38B6.2 F40E10.5 F41G3.10 F42H11.1 F46C5.2 F47B3.5 F52G3.5 F54B11.9 F56A11.4 F56F11.2 F58F9.3 F59B8.1 F59G1.4 far-3 fbxa-144 fbxa-158 frpr-11 fut-1 gab-1 gcy-35 gsto-3 gur-3 hadb-1 hst-2 hst-3.1
idhg-2 idpb-4 idpc-2 idpp-6 jkk-1 K05B2.4 K08D9.4 K08E4.2 K08F9.3 K08H2.5 K09C8.2 kin-19 kqt-1 kqt-3 lea-1 lec-7 lev-11 lgc-11 lgc-37 lurp-1 maoc-1 mec-14 mec-19 mig-18 mlt-2
mps-1 nas-6 ncs-4 ncs-7 ncx-4 ND5 nduf-2.2 ndx-1 nep-16 npr-25 pals-25 pgal-1 phat-2 phat-4 phat-5 phat-6 phat-7 pifk-1B poml-1 pri-2 R01E6.2 R02F11.1 R04B5.6 R12B2.2 rpa-2
sars-2 smg-1 spin-2 spp-6 spp-7 srh-276 srlf-4 sro-1 srp-8 sru-27 sru-28 ssu-2 stn-1 syx-3 T05A10.6 T05B9.2 T13H5.1 T14B4.8 tig-2 tnc-2 tni-3 tsp-16 ttr-28 ttr-29 ttr-37
twk-28 twk-43 ugt-46 W03F8.6 W03G11.3 W08A12.2 W10C8.4 Y38F1A.1 Y40C7B.4 Y40H7A.4 Y47D9A.5 Y49E10.8 Y69E1A.8 Y73C8B.1 ZC487.1 zig-12 ZK666.8 ZK792.7

Genes expressed here: enriched, WBPaper00040420; WBPaper00061651 (30):
C03A3.3 cpna-4 E01G6.2 E02A10.3 F42A9.9 F45E10.2 glb-3 gly-12 kvs-4 lgc-12 mec-1 mec-10 mec-12 mec-17 mec-18 mec-2 mec-3 mec-4 mec-7 mec-9 mtd-1 nlp-69 nssp-76 ptl-1 ric-4
snt-6 sre-4 T23C6.4 twk-10 unc-24

Genes expressed here: enriched, WBPaper00061651 (86):
ath-1, atic-1, C04F12.7, C15H9.9, C30E1.9, C50D2.2, C52B9.10, C53C7.5, cca-1, cct-1, cct-2, cct-4, cct-5, cct-6, cct-7, chdp-1, cls-3, coel-1, des-2, eat-4, edc-3, elp-1, exc-9, F07H5.3, F20D6.8,
F21C10.3, F36H9.7, F43C9.2, F46B6.2, F46H5.3, F54G2.1, flp-20, glb-20, hsp-16.2, hsp-16.41, ins-29, kin-1, klp-7, ldh-1, lips-1, lron-3, mab-21, mec-8, mlck-1, nfki-1, nlp-43, nlp-50, nlp-55, nlp-7, nlp-9,
nra-1, nssp-2, nssp-28, nssp-3, nssp-38, nssp-57, nssp-65, nssp-7, nssp-83, nurf-1, pde-2, R107.5, scp-1, str-204, sul-2, T10G3.8, T20B3.14, tbca-1, tbcb-1, tent-5, txt-13, ugt-59, unc-58, unc-86, Y116F11A.6,
Y32G9B.1, Y43F8C.11, Y44A6D.7, Y48G10A.6, Y53F4B.45, Y94H6A.10, ZC247.1, ZK353.10, ZK54.3, znf-474, zyx-1

Identifier: WBbt:0005406
Parent terms: is a touch receptor neuron
Child terms with annotated genes: ALMR (580); ALML (690)
